Disease: gastric cardia carcinoma
Species: Xenopus tropicalis
Database: Alliance of Genome Resources disease annotations
Identifier: DOID:6270
Synonyms: carcinoma of cardia of stomach
Parent terms: is a cardia cancer; is a stomach carcinoma
Child terms with annotated genes: gastric cardia adenocarcinoma (2)
Evidence codes: IEA electronic annotation

Associated genes (1):
- xrcc1 (X-ray repair complementing defective repair in Chinese hamster cells 1): implicated via orthology, IEA based on XRCC1 (Hsa)

Further genes annotated to more specific terms (1):
- alb (albumin)
